Gene set: regulation of lamellipodium morphogenesis
Species: Homo sapiens
Database: Harmonizome dataset GO Biological Process Annotations 2025
Description: Any process that modulates the frequency, rate or extent of lamellipodium morphogenesis. (Gene Ontology, GO_2000392)
Link: http://amigo.geneontology.org/amigo/term/GO:2000392
Set type: biological process
Association: gene-biological process associations from curated gene annotations
Measurement: association by literature curation

Genes (11):
ARHGEF7, ARPIN-AP3S2, CD44, CORO1B, CORO1C, ENPP2, KANK1, PDPN, RREB1, SRC, VIL1
